# HOXD1 (homeobox D1)

Organism: Homo sapiens
Source: ChIP-Atlas target genes
Method: ChIP-seq peaks within 1 kb of the transcription start site, averaged over public experiments; at most 1,000 genes are listed

Genes ranked by mean peak score (1000):
NPAS4, XKR7, IQSEC3, ING3, DEPP1, NRL, DCAF11, HTR5A, CELSR3, GLRA1, MTRNR2L2, L1CAM, CPLX2, RAB37, SH2D3C, MTRNR2L8, EPHA10, BARHL1, TBC1D10B, MYL11, SCRT1, CHGB, OTX1, MAPK8IP2, RANBP3,
IL11RA, RIN2, SNAP25, LHFPL5, ITGB1BP1, CPSF3, STX16, OPA3, UNC80, VGF, SCRT2, HES3, ZNF670, HPCA, KCNH6, SST, SRRM3, KCNK12, GRM1, ANK1, OGDHL, MMP24, CHRNB2, CCDC92B, SH3BGRL2,
PLEKHM3, NPPB, CYB5R4, PCNA, NTSR2, MRPL44, INTS12, GSTCD, SLC7A6OS, PTPRN, PRMT7, STMN3, PPP3CA, SLC45A4, WDR74, NDUFAF5, ESF1, GCFC2, TMEM242, IPO4, CDK5RAP1, PSMF1, H4C12, GTF3C3, METTL9,
DNAJC6, ABCC6, MRPL39, SLC39A3, SLC12A5, SCGN, PIH1D1, EXT1, RBM28, USPL1, HMGB1, CHRM4, AAR2, SCFD1, MTF2, RPS7, MED23, RANBP2, RAD54L2, COPS7B, DCP1A, MARCHF4, SEZ6, PTGDR2, NUF2,
NME1-NME2, NME1, LEMD3, SP2, PGBD5, TRIP4, MFF, PRMT5, FAM227B, DTWD1, PET117, KAT14, CDIP1, CWC25, MITD1, TMEM181, TIGD1, EIF4E2, DDX1, TM9SF1, SLC35A3, PDE4C, HDAC2, MAP1LC3B, FBXO31,
DTD2, PEX3, ADAT2, SF3A3, DPY19L4, KLF11, RABGGTA, COMMD1, CCT4, STX18, IRF9, SAR1B, KANSL3, VWC2L, MOB4, SLC25A21, NSFL1C, HEATR5A, TSPAN10, PHF3, NPLOC4, HBQ1, KDM3A, CCDC88A, WTAP,
SOD2, LRRC37A3, NOL7, DUS1L, FOXJ3, SNAP47, JMJD4, CCNC, RFC1, USP14, PMS2, NOC3L, AIMP2, CPPED1, LRRC59, SLC30A6, CCNL1, CALM1, KATNA1, PGRMC2, NHLRC1, TRMT61B, POLR3E, SNRPB2, TANK,
TACO1, SEZ6L2, GRIA2, ASPHD1, UBE2Q1, MRPL58, PTPRS, AP3S2, XRN2, COPS8, PKP4, IKZF3, APOB, TMEM222, MRPL40, HSPE1-MOB4, HSPE1, HSPD1, HIRA, CLVS1, ANKRD36, CNPY3, TMEM186, PMM2, EXOC2,
ACTL6B, RSPH3, MTIF2, WASHC2C, LAMP1, PRR13, FRA10AC1, PIK3R3, HDAC4, TPH2, ZNFX1, DRG2, STAT3, RTF2, NDUFAF1, GPR158, EPM2A, BICDL1, SF3B6, FAM228B, AKAIN1, PSMD3, USP30, CHGA, GRM2,
TSEN54, SNRPC, CASKIN2, ZNF165, RBL1, H4C3, TEFM, SEC23A, ZNF23, PPP4R3B, LTV1, SRSF2, NDUFS3, MFSD11, KBTBD4, SLC44A1, NDUFA12, FUS, PTP4A2, TMEM41A, TUBGCP3, NCOA5, NUS1, AIP, AATF,
MDP1, CTNNB1, POLDIP3, EVI5, SNRPB, PDE1C, STK4, CCDC59, ZFYVE27, TSN, TMEM230, ABCA3, WDR36, OPA1, TOB1, HECTD1, NEURL2, MRPS31, HS3ST2, CTSA, TTI2, ODC1, NFAT5, NET1, RPTOR,
PREPL, CAMKMT, TBC1D19, TRMT6, SVOP, RNF130, MCM8, ATIC, TBCD, SMG8, RGMB, MRPL21, IGHMBP2, SYP, GORASP2, PRKDC, MCM4, MRM3, GOT2, GLOD4, DUS2, DDX28, MRPL3, STK25, RTEL1,
NXF1, EFTUD2, DNAAF19, ZNF473, VRK3, CSTF1, AURKA, EXOSC6, TRAF6, RAG1, NUP54, FAN1, ZNF451, PHF14, MRPL53, RRP1B, PRDX1, HSF2BP, HDDC2, SNRPD1, KIZ, ATP6V1B2, KIAA1958, DMAP1, DHRS4L2,
HSDL2-AS1, ZBTB45, SCAMP5, TMEM106B, BRMS1L, PMVK, NDUFC2-KCTD14, NDUFC2, LONP2, H2BC17, H2AC17, ACSL3, ABCC11, ZNF292, THUMPD1, EBAG9, DCAF10, CALM2, ACIN1, NUP153, NDUFS7, KIAA1586, PALB2, DCTN5, ALG10B,
MARCHF8, POLR2J3, MIA2, E2F3, DDX18, USP42, PTPN4, MAT2A, GEMIN2, CMTR2, XKR9, LDAH, LACTB2, FABP1, MMAA, GGA2, TRIB1, SRP54, RUVBL1, RPS6, RPL31, RFT1, EEFSEC, VTA1, NMBR,
MRPS23, EIF2D, MTHFD1L, COQ9, CIAPIN1, CCT8, SLX9, SPOP, GPCPD1, RMND1, POLR2C, HEXA, DCPH1, SPTSSA, NCOA3, GTF2H2C_2, FITM2, ZC3H6, PHF1, TTC4, KCTD5, FAM133B, PPP1R3C, UCHL5, RO60,
FAM53C, CDC25C, PPIL4, NFKBIA, HMGA1, PSMD7, ITGB3BP, FANCL, EFCAB7, BMS1, ZER1, DYNLT2, ERMARD, DHDDS, CRH, ZGPAT, OPRM1, NOC4L, H4C11, DDX51, ARFRP1, WDR43, HSP90AB1, HM13, ALG1,
EDC4, CPNE9, TRIM67, TMEM101, PYURF, PIGY, HERC3, FN1, STRADA, SLBP, RBM45, PTDSS1, MTERF3, SOS1, SIRT4, RPS15A, GINS1, ERN1, AURKAIP1, ZBTB4, RBM12, POLR2A, CPNE1, RARS1, H4C15,
H4C14, TSLIG3B, SGTA, RMND5A, DNAH14, CHEK1, XTBD1, PUM2, HAAO, GDAP1L1, ADGRG6, THUMPD2, HEMK2, ZC3H7A, XYLB, FZD5, TOX4, TMEM167B, RAB2B, NAA20, IDH3B, GTF2H2C, DHRS2, THAP4, PCK2,
ATG4B, AP3B2, MAGOHB, INSIG2, EFCAB13, CERS6, TRDMT1, TOP3B, SLC37A4, LOC112694756, HAPSTR1, TRIAP1, TOMM22, ENO1, E2F6, C19orf53, C14orf119, ANO10, ABHD5, TOMM5, SLC25A10, RRN3, PIGU, EEF1AKMT4-ECE2, EEF1AKMT4,
DNMT3A, ALG3, ZFP1, RTTN, RAB5IF, WDR35, TMEM14B, MAP2K2, ZNF337, H1-4, WDR45B, TMEM179, SNX17, KCNH4, G2E3, EIF2B4, CDCA7, TBL3, RPL27, MRPS5, COPS6, NID1, NFE2L2, NABP1, MRPS18C,
HELQ, FAM177A1, C10orf88, TTPAL, CCT2, PIGL, FAAH, DNAJC24, DCDC1, ZNG1B, AARS2, UBAP2, TVP23B, TRMT2A, RANBP1, PYGB, PSME3, LGR5, PPP5C, FGA, POLR3D, GJA10, TUBD1, TDP2, SLC24A1,
RPS6KB1, INTS14, ACOT13, TTLL4, SYN1, SCG3, ID2, ERLEC1, ASB3, AKAP10, THNSL1, SPECC1, BCL2L11, ARL6IP1, ZMPSTE24, UTP4, SLC35F5, PPM1H, DSTYK, DERPC, COPS7A, CHTF8, BCL7B, TATDN3, SNX18,
PNPT1, PMS1, PEDS1-UBE2V1, PEDS1, ORMDL1, NSL1, DDX19A, HNRNPD, ANAPC11, ALYREF, AGPS, YARS1, SRSF6, S100PBP, NUP62, LTBR, IL4I1, ATF5, TTI1, SNX5, RPRD1B, MGME1, KIF15, KIAA1143, CRNKL1,
CFAP61, ANKRD36C, AASDH, ZSCAN30, NUP160, RUSF1, PUM3, FAM162A, MIX23, WDFY1, SEC14L1, NBPF1, RBM18, NSG2, MRRF, KNOP1, H4C4, CCDC174, BIRC2, ASNSD1, ASDURF, POLE4, PLAG1, GZF1, EIF2B3,
CHCHD7, APOA2, NUDT1, NOL10, MRM2, VPS25, TINF2, THOC3, POLR3G, P4HA1, MRPS15, MBLAC2, GTF2H2, GDAP1, FBXO4, EAPP, ZNF425, ZNF398, WASHC1, USP40, SSBP1, NUCLEOLIN, ZNF770, TF, MARCHF7,
GOSR2, FAM163B, EPHX2, UNC50, TAMM41, SLC25A51, ENOSF1, COA5, TMEM248, TMEM169, PECR, MANBAL, LEAP2, G6PC3, COPS4, ACAD9, STAT1, RPL10A, RNF149, RNASEH1, MTHFD2, BIRC6, ANKAR, USP4, LAMTOR5,
H4C5, POLR1H, PCF11, NSA2, NOP9, MC1R, GFM2, FEM1C, DHRS1, API5, CCN2, ARFGAP3, STOML2, SNF8, KIF16B, CCDC83, BIRC5, KRR1, CCDC107, TOB2, SLC25A13, RRP15, PRRC2B, GINS3, GEMIN7,
ZNF461, POR, NGDN, MNAT1, MLLT1, MCAT, LATS1, ENTPD6, CENPA, ADAM17, TBC1D13, FAM161A, COX16, TRIM26, SLC38A2, SEC13, ROMO1, PARL, NFS1, IFT38, ATF2, ALG6, WDR70, TAB1, MMADHC,
KRCC1, GMCL1, TIGD6, RPL12, MRPL16, LRSAM1, HMGXB3, H1-2, EEF1AKMT2, ABT1, NDUFA10, LRP6, ETV4, ZDHHC7, TSEN15, TAF5, TAF3, LRRC57, HAUS2, GLO1, DNAJC10, ATP5F1E, SRFBP1, KCTD18, EEF2K,
CETN3, AGMAT, TIPARP, SUMF1, PNN, MTX2, EIF3B, ZC3H15, TRIM44, SRSF11, SAAL1, PRORP, PPP2R3C, EDEM2, AHCY, IFT70A, SPNS1, REX1BD, LDHA, ITPRID2, HAL, CNTRL, CLK1, C5, TRIM74,
SMG1, SHQ1, SARAF, PCNX4, NMS, KHK, CEBPZ, STARD4, PDXDC1, CRLS1, ARFGEF2, USP34, TXNDC9, KPNA5, EIF5B, CLEC16A, SERPINB1, PUS10, PEX13, MKS1, HEXIM1, ERCC5, CNN3, C16orf46, ZNF8,
SEC24A, ACY1, WFDC3, TRMT11, TOMM34, RDH14, PIKFYVE, MDM2, HEXB, H3-3B, DNTTIP1, COMMD2, CLCN7, AP3S1, ALKBH3, ABCF1, PCID2, FBXW2, CUL4A, ATP5MC2, TTC23L, NOCT, GTF3C6, DNAJC25-GNG10, DNAJC25,
ARSB, TDRD7, PBK, KDM8, GPT2, CHPT1, USP31, UCKL1, RUNDC3A, R3HDM2, PCIF1, KRI1, CITED2, UQCC1, TMA16, SPAG16, IARS1, G3BP1, DIABLO, CTBS, TGOLN2, SMARCD2, RPL37, PRKRA, PJVK,
LOC100287896, LIPT2, ATG16L1, ZNF721, TRAPPC6B, TMEM208, TDRKH, PPM1D, PPIP5K2, PIGG, MRPL33, FBXL9P, GIN1, CEP295, BTG1, ATXN2L, VAMP4, NUBP1, HPS5, GTF2H1, CFL2, BBS1, ABCB6, IFT56, SUPT3H,
SMIM8, SAYSD1, NFYC, GXYLT1, GDF15, DIDO1, CDC73, ARHGEF12, ZNF843, RPS15, MIPOL1, H4C2, DDX56, WDR11, THOC1, SULT1A1, PPARD, PAFAH2, NSRP1, ANKRD34C, ALKBH2, UGGT1, TRMU, PIGO, NUP107,
LYSMD3, HUS1, ESCO1, CCDC57, CCDC43, C2orf42, ZSCAN9, VIRMA, RFXANK, NAT10, MRPL41, CUL7, BORCS8, SRSF5, SEC62, PXT1, NUDT4, MESP2, KCTD20, ASF1A, ACOX3, ZSCAN25, DIS3L2, CEP192, TEX10,
SLC33A1, SEH1L, ORC4, MOGAT1, MBD5, DCP1B, CCAR2, USP37, SPTLC1, NAGK, GOPC, CNOT9, ANKHD1-EIF4EBP3, ANKHD1, PRRT1B, PRADC1, NPRL2, CYB561D2, CCT7, CASC3, ACYP2, ABCD4, VRK2, SUMF2, MPHOSPH6,
MEMO1, LIMS1, ERLIN2, EPB41L4B, CUL9, COG7, CLN5, BLOC1S6, AP1G2, ZNF341, VARS2, TRIM33, PPP1CB, NRSN1, SANBR, FEM1B, C17orf75, ZSCAN12, ZNF354B, UTP3, TIMM22, STAU1, SNRNP35, KMT2D, HADHB,
HADHA, EMC9, EIF3CL, EIF3C, DDX27, ZNG1A, AMZ2, ZNF248, TUFM, TSFM, TRPC4AP, SH2B1, MED31, LUC7L, GPR78, EIF2B5, DHRS4, DBI, C2orf76, C17orf100, ATP7B, ARL14EP, ALG11, VNN3P, TPX2
